# MMXD complex (GO:0071817)

Organism: Homo sapiens
Source: miEAA, GO Annotations indirect mature

microRNAs (68):
hsa-let-7b-5p, hsa-miR-106b-5p, hsa-miR-10a-5p, hsa-miR-10b-5p, hsa-miR-1182, hsa-miR-1226-3p, hsa-miR-1264, hsa-miR-1289, hsa-miR-129-5p, hsa-miR-1292-3p, hsa-miR-1302, hsa-miR-1304-3p, hsa-miR-1307-3p, hsa-miR-133a-5p, hsa-miR-155-5p, hsa-miR-16-5p, hsa-miR-17-5p, hsa-miR-1915-3p, hsa-miR-193a-3p, hsa-miR-193a-5p, hsa-miR-193b-3p, hsa-miR-203a-3p, hsa-miR-24-3p, hsa-miR-26a-5p, hsa-miR-26b-5p,
hsa-miR-27b-3p, hsa-miR-29c-3p, hsa-miR-3122, hsa-miR-3198, hsa-miR-3199, hsa-miR-34a-5p, hsa-miR-361-5p, hsa-miR-365a-5p, hsa-miR-365b-5p, hsa-miR-3913-5p, hsa-miR-4284, hsa-miR-4294, hsa-miR-4298, hsa-miR-4309, hsa-miR-4438, hsa-miR-4490, hsa-miR-4638-5p, hsa-miR-4694-3p, hsa-miR-4695-3p, hsa-miR-4726-3p, hsa-miR-4757-3p, hsa-miR-4763-3p, hsa-miR-4772-3p, hsa-miR-488-3p, hsa-miR-510-3p,
hsa-miR-5681a, hsa-miR-619-5p, hsa-miR-635, hsa-miR-636, hsa-miR-6507-3p, hsa-miR-6514-5p, hsa-miR-6730-5p, hsa-miR-6741-3p, hsa-miR-6764-5p, hsa-miR-6774-5p, hsa-miR-6807-5p, hsa-miR-6840-3p, hsa-miR-6890-3p, hsa-miR-7151-3p, hsa-miR-770-5p, hsa-miR-8052, hsa-miR-877-5p, hsa-miR-92b-3p
